microRNA set: Lrrtm3
Species: Mus musculus
Database: miEAA, NPInter precursor

microRNAs (1):
- mmu-mir-1983
